Organism: Homo sapiens
Source: Human Protein Atlas

Genes (91):
- LAG3 (lymphocyte activating 3): (potential, p 3.09e-4)
- NPHP4 (nephrocystin 4): (potential, p 7.98e-4)
- ENOSF1 (enolase superfamily member 1): (potential, p 2.74e-4)
- PCK2 (phosphoenolpyruvate carboxykinase 2, mitochondrial): (potential, p 2.15e-4)
- SRM (spermidine synthase): (potential, p 8.40e-4)
- ENSG00000263020: (potential, p 1.55e-4)
- LIME1 (Lck interacting transmembrane adaptor 1): (potential, p 9.75e-4)
- SPTB (spectrin beta, erythrocytic): (potential, p 7.35e-4)
- ZNF296 (zinc finger protein 296): (potential, p 2.36e-4)
- CDK3 (cyclin dependent kinase 3): (potential, p 2.29e-5)
- AGER (advanced glycosylation end-product specific receptor): (potential, p 8.62e-4)
- SSR4 (signal sequence receptor subunit 4): (potential, p 6.28e-4)
- SPATA1 (spermatogenesis associated 1): (potential, p 7.63e-4)
- NFKBIA (NFKB inhibitor alpha): (potential, p 2.80e-4)
- POLG (DNA polymerase gamma, catalytic subunit): (potential, p 8.57e-4)
- NPIPA6 (nuclear pore complex interacting protein family, member A6): (potential, p 1.56e-4)
- TEPSIN (TEPSIN adaptor related protein complex 4 accessory protein): (potential, p 9.01e-4)
- REC8 (REC8 meiotic cohesin complex component): (potential, p 7.42e-5)
- CDK10 (cyclin dependent kinase 10): (potential, p 9.96e-4)
- NAA10 (N-alpha-acetyltransferase 10, NatA catalytic subunit): (potential, p 3.89e-4)
- CAPN10 (calpain 10): (potential, p 7.63e-4)
- IL12RB2 (interleukin 12 receptor subunit beta 2): (potential, p 9.96e-4)
- CUL9 (cullin 9): (potential, p 9.25e-4)
- SOX15 (SRY-box transcription factor 15): (potential, p 8.00e-4)
- SIGLEC11 (sialic acid binding Ig like lectin 11): (potential, p 9.98e-4)
- MYO7A (myosin VIIA): (potential, p 1.26e-5)
- CCDC81 (coiled-coil domain containing 81): (potential, p 1.95e-4)
- SIRT7 (sirtuin 7): (potential, p 3.27e-4)
- CEP131 (centrosomal protein 131): (potential, p 3.71e-5)
- C7orf57 (chromosome 7 open reading frame 57): (potential, p 2.30e-4)
- DZANK1 (double zinc ribbon and ankyrin repeat domains 1): (potential, p 4.85e-4)
- GZMB (granzyme B): (potential, p 5.66e-4)
- FOXJ1 (forkhead box J1): (potential, p 1.53e-4)
- STARD5 (StAR related lipid transfer domain containing 5): (potential, p 5.90e-4)
- ZNF3 (zinc finger protein 3): (potential, p 9.11e-4)
- PSMB9 (proteasome 20S subunit beta 9): (potential, p 7.28e-4)
- DYNC2I2 (dynein 2 intermediate chain 2): (potential, p 5.23e-4)
- CFAP157 (cilia and flagella associated protein 157): (potential, p 3.77e-4)
- THOP1 (thimet oligopeptidase 1): (potential, p 7.76e-4)
- PARP10 (poly(ADP-ribose) polymerase family member 10): (potential, p 1.67e-4)
- GPAA1 (glycosylphosphatidylinositol anchor attachment 1): (potential, p 6.18e-4)
- DDX39B (DExD-box helicase 39B): (potential, p 9.33e-4)
- CYP21A2 (cytochrome P450 family 21 subfamily A member 2): (potential, p 4.93e-4)
- PSME2 (proteasome activator subunit 2): (potential, p 7.51e-4)
- OPLAH (5-oxoprolinase, ATP-hydrolysing): (potential, p 3.25e-4)
- DNAI1 (dynein axonemal intermediate chain 1): (potential, p 1.15e-4)
- CCDC40 (coiled-coil domain 40 molecular ruler complex subunit): (potential, p 5.33e-4)
- NT5C (5', 3'-nucleotidase, cytosolic): (potential, p 5.08e-4)
- GRB14 (growth factor receptor bound protein 14): (potential, p 1.12e-6)
- IRF9 (interferon regulatory factor 9): (potential, p 6.99e-4)
- SLC26A9 (solute carrier family 26 member 9): (potential, p 2.52e-4)
- ACY3 (aminoacylase 3): (potential, p 1.45e-4)
- ZACN (zinc activated ion channel): (potential, p 8.95e-6)
- NADK (NAD kinase): (potential, p 1.61e-4)
- MOK (MOK protein kinase): (potential, p 9.83e-4)
- MOV10 (Mov10 RNA helicase): (potential, p 2.77e-4)
- LAT (linker for activation of T cells): (potential, p 4.17e-4)
- CTBP1 (C-terminal binding protein 1): (potential, p 6.81e-4)
- TBCD (tubulin folding cofactor D): (potential, p 1.31e-4)
- LMF2 (lipase maturation factor 2): (potential, p 8.46e-4)
- SLC27A3 (solute carrier family 27 member 3): (potential, p 2.64e-4)
- TSEN54 (tRNA splicing endonuclease subunit 54): (potential, p 6.40e-4)
- LRRC45 (leucine rich repeat containing 45): (potential, p 8.78e-5)
- CDC20 (cell division cycle 20): (potential, p 8.10e-4)
- QRICH2 (glutamine rich 2): (potential, p 1.16e-5)
- RIBC2 (RIB43A domain with coiled-coils 2): (potential, p 5.99e-4)
- RECQL4 (RecQ like helicase 4): (potential, p 7.75e-4)
- CARMIL2 (capping protein regulator and myosin 1 linker 2): (potential, p 1.90e-4)
- TTLL4 (tubulin tyrosine ligase like 4): (potential, p 7.13e-4)
- GAK (cyclin G associated kinase): (potential, p 1.65e-5)
- RAD9A (RAD9 checkpoint clamp component A): (potential, p 4.41e-4)
- GBP4 (guanylate binding protein 4): (potential, p 1.43e-4)
- GTPBP6 (GTP binding protein 6): (potential, p 5.70e-4)
- ATP2A1 (ATPase sarcoplasmic/endoplasmic reticulum Ca2+ transporting 1): (potential, p 7.68e-4)
- DNAJA4 (DnaJ heat shock protein family (Hsp40) member A4): (potential, p 8.16e-4)
- MAP3K11 (mitogen-activated protein kinase kinase kinase 11): (potential, p 8.33e-4)
- CCL25 (C-C motif chemokine ligand 25): (potential, p 8.27e-4)
- TRIM47 (tripartite motif containing 47): (potential, p 4.19e-4)
- SAPCD1 (suppressor APC domain containing 1): (potential, p 2.44e-4)
- ATG16L2 (autophagy related 16 like 2): (potential, p 1.90e-4)
- CXCR5 (C-X-C motif chemokine receptor 5): (potential, p 2.38e-4)
- ODAD1 (outer dynein arm docking complex subunit 1): (potential, p 6.01e-4)
- PRRT2 (proline rich transmembrane protein 2): (potential, p 7.59e-4)
- STYK1 (STY kinase 1): (potential, p 3.50e-4)
- MUS81 (MUS81 structure-specific endonuclease subunit): (potential, p 2.68e-4)
- DDX11 (DEAD/H-box helicase 11): (potential, p 6.14e-4)
- GBP1 (guanylate binding protein 1): (potential, p 2.69e-6)
- CPT1B (carnitine palmitoyltransferase 1B): (potential, p 4.21e-4)
- ATAD3B (ATPase family AAA domain containing 3B): (potential, p 6.30e-4)
- WASH6P (WASP family homolog 6, pseudogene): (potential, p 2.87e-4)
- ETV7 (ETS variant transcription factor 7): (potential, p 4.23e-4)

Gene class: Favorable prognostic genes in Ovary Serous Cystadenocarcinoma (validation)
